# RP11-715J22.2

Organism: Homo sapiens
Source: miEAA, NPInter mature

microRNAs (5):
- hsa-miR-615-3p
- hsa-miR-423-5p
- hsa-miR-106a-3p
- hsa-miR-494-3p
- hsa-miR-1249-3p
